Organism: Homo sapiens
Source: miEAA, NPInter precursor

microRNAs (1):
- hsa-mir-150

microRNA set: SPPL2B
